# P-type calcium transporter activity

Organism: Xenopus laevis
Source: Gene Ontology annotations
Aspect: molecular function
Evidence codes: IEA electronic annotation

Enables the transfer of a solute or solutes from one side of a membrane to the other according to the reaction: ATP + H2O + Ca2+(in) = ADP + phosphate + Ca2+(out).

Genes annotated directly: enables, IEA (13):
atp2a1.S, atp2a2.S, atp2a3.L, atp2a3.S, atp2b1.S, atp2b2.L, atp2b2.S, atp2b3.S, atp2b4.S, atp2c1.L, atp2c1.S, atp2c2.L, atp2c2.S

Identifier: GO:0005388
Synonyms: ATP-dependent calcium transmembrane transporter activity; calcium transmembrane transporter activity, phosphorylative mechanism; calcium transporting ATPase activity; calcium-transporting ATPase activity
Parent terms: is a calcium ion transmembrane transporter activity; is a P-type ion transporter activity; is a ATPase-coupled monoatomic cation transmembrane transporter activity
